# CADM1

Organism: Homo sapiens
Source: Harmonizome dataset Pathway Commons Protein-Protein Interactions
Set type: interacting protein
Association: protein-protein associations from low-throughput or high-throughput protein-protein interaction data
Measurement: association by data aggregation

cell adhesion molecule 1.  (NCBI Entrez Gene Database, 23705)

Genes (82):
SRRM1, DLG1, PXDC1, ACIN1, PATJ, UBC, MPP3, CWC27, SNTB2, DPY30, ATAD3A, RNPS1, SDCBP, PNN, PIP4K2B, GUCY1B1, CSNK2A2, GID8, DYNLL1, MLLT3, ZRANB2, LYAR, RPS15, TAF2, CSNK2A1,
EIF2B4, DKC1, CWC22, PRP4K, YWHAE, HSPA12A, PRMT5, AP3M1, SRRM2, EIF2B2, NUMA1, SETD1A, AP3S1, YWHAH, NAF1, KANK1, WDR26, GPATCH8, EPB41L1, ZC3H18, PIP4K2C, EPB41L2, VANGL1, YWHAQ, MPDZ,
CLNS1A, PALS2, DDB1, C1orf35, YWHAB, PLA2G12A, CRTAM, ITGB4, MPP7, CSNK2B, SLC20A1, SCOC, CASK, MPP2, GUCY1A2, AP3D1, RANBP9, SNRPB, AP3B1, DCAF1, SCML1, PALS1, ATF7IP, YWHAG, PIP4K2A,
SAP18, EPB41L3, LIN7A, ENY2, RBFA, WDR77, DHX15

Link: http://www.ncbi.nlm.nih.gov/gene/23705
